GO term: miRNA processing
Species: Danio rerio
Database: Gene Ontology annotations
Description: A process leading to the generation of a functional miRNA. Includes the cleavage of stem-loop RNA precursors into microRNAs (miRNAs). miRNAs are a class of small RNAs that primarily silence genes by blocking the translation of mRNA transcripts into protein, or by increasing the degradation of non-protein-coding RNA transcripts.
Identifier: GO:0035196
Synonyms: gene silencing by miRNA, production of miRNAs; microRNA biogenesis; microRNA processing; microRNA-mediated gene silencing, production of microRNAs; miRNA maturation; miRNA-mediated gene silencing, production of miRNAs
Parent terms: is a regulatory ncRNA processing
Child terms with annotated genes: primary miRNA processing (3); pre-miRNA processing (7)
Aspect: biological process
Evidence codes: IBA biological aspect of ancestor; IMP mutant phenotype

Genes annotated directly (5):
- ago2 (argonaute RISC catalytic component 2): acts upstream of or within, IMP PMID:20448148
- dicer1 (dicer 1, ribonuclease III): acts upstream of or within, IMP PMID:14528306; IMP PMID:20448148
- pum1 (pumilio RNA-binding family member 1): involved in, IBA
- spout1 (SPOUT domain containing methyltransferase 1): involved in, IBA
- zc3h7ba (zinc finger CCCH-type containing 7Ba): involved in, IBA

Further genes annotated to more specific terms (8):
- ago3a (argonaute RISC catalytic component 3a)
- ago3b (argonaute RISC catalytic component 3b)
- dgcr8 (DGCR8 microprocessor complex subunit)
- lin28aa (lin-28 RNA binding posttranscriptional regulator Aa)
- lin28ab (lin-28 RNA binding posttranscriptional regulator Ab)
- mettl3 (methyltransferase like 3)
- srrt (serrate RNA effector molecule homolog (Arabidopsis))
- tarbp2 (TAR (HIV) RNA binding protein 2)
